Organism: Caenorhabditis elegans
Source: WormEnrichr library Phenotypes WormBase 2018
Set type: genes associated with a phenotype

Genes (10):
daf-2, eak-7, hsb-1, ifg-1, nft-1, oga-1, oxy-4, rle-1, rsks-1, spe-26

Gene set: organism UV resistant WBPhenotype:0001682
